Delta-Thalassemia
Homo sapiens, Harmonizome dataset DisGeNET Gene-Disease Associations

Link: https://www.disgenet.org/browser/0/1/0/C0271990
Set type: disease
Association: gene-disease associations curated from genetic association studies
Measurement: genetic association by data aggregation from genome-wide association and other genetic association studies

Genes (7):
HBA1, HBB, HBA2, YY1, PSMB6, DLL1, HBD
